Gene set: endoplasmic reticulum organization (GO:0007029)
Species: Danio rerio
Database: FishEnrichr library GO Biological Process GeneRIF Predicted zscore
Set type: genes predicted for the term from their co-expression with genes already linked to it

Genes (72):
actl6a ajuba alcamb apela arf1 arf5 ccnd1 cdk1 cdk2 cdt1 ctcf ctnna1 ddx27 ddx39ab dhfr dkc1 dvl2 eif4ebp3l elavl1a esco2 etv4 ezh2 fbl gar1 gpc4
gspt1l hdac1 id1 ifi30a mapk14a metap2b mthfd1b mych ncaph nolc1 nucleolin nup62l nusap1 panx1a pard6gb pcna pes1 pip5k1aa plrg1 pou5f3 prim1 prps1a rac1a rap1aa ror2
ruvbl2 ryk sae1 sec13 selenoh slc16a1b slc43a1a smarca4a smo smyd5 snai1a snu13b sox19a ssrp1a tbx16 tdgf1 tp53 ttk utp25 vangl2 wee1 ybx1
